Organism: Danio rerio
Source: FishEnrichr library Anatomy GeneRIF Predicted zscore
Set type: genes predicted for the term from their co-expression with genes already linked to it

Genes (34):
dpysl2b slc6a5 zic1 adcyap1b dpysl3 map1b rac3b robo2 nxph1 gap43 zic2a sox4a stmn2b lurap1 dmbx1a arnt2 foxo3b tshz1 appa mab21l1 neurod1 gsk3ba gsx1 otpb asic4a
tcf7l2 ntrk3a pou3f2b fez1 appb chn1 bhlhe22 ndrg4 nr2f1a

Gene set: spinal cord neural rod
